Organism: Canis lupus familiaris
Source: Gene Ontology annotations
Aspect: biological process
Evidence codes: IEA electronic annotation

Genes annotated directly (3):
- SMAD2 (SMAD family member 2): involved in, IEA
- CER1 (cerberus 1, DAN family BMP antagonist): involved in, IEA
- NOTCH2 (notch receptor 2): involved in, IEA

Further genes annotated to more specific terms (135):
- A0A8I3NZU7
- ACVR1 (activin A receptor type 1)
- AIDA (axin interactor, dorsalization associated)
- ARL13B (ADP ribosylation factor like GTPase 13B)
- ASB2 (ankyrin repeat and SOCS box containing 2)
- ASCL1 (achaete-scute family bHLH transcription factor 1)
- ATP6AP2 (ATPase H+ transporting accessory protein 2)
- BHLHE40 (basic helix-loop-helix family member e40)
- BHLHE41 (basic helix-loop-helix family member e41)
- BMP1 (bone morphogenetic protein 1)
- BMP4 (bone morphogenetic protein 4)
- BMPR1A (bone morphogenetic protein receptor type 1A)
- C1QA (complement C1q A chain)
- C3 (complement C3)
- CCDC39 (coiled-coil domain 39 molecular ruler complex subunit)
- CCDC40 (coiled-coil domain 40 molecular ruler complex subunit)
- CDX1 (caudal type homeobox 1)
- CDX2 (caudal type homeobox 2)
- CDX4 (caudal type homeobox 4)
- CELSR2 (cadherin EGF LAG seven-pass G-type receptor 2)
- CFAP52 (cilia and flagella associated protein 52)
- CFAP53 (cilia and flagella associated protein 53)
- CHRD (chordin)
- CITED2 (Cbp/p300 interacting transactivator with Glu/Asp rich carboxy-terminal domain 2)
- CNOT3 (CCR4-NOT transcription complex subunit 3)
- COBL (cordon-bleu WH2 repeat protein)
- CRB2 (crumbs cell polarity complex component 2)
- CRIPTO (cripto, EGF-CFC family member)
- DAND5 (DAN domain BMP antagonist family member 5)
- DAW1 (dynein assembly factor with WD repeats 1)
- DDIT3 (DNA damage inducible transcript 3)
- DLL4 (delta like canonical Notch ligand 4)
- DNAAF1 (dynein axonemal assembly factor 1)
- DNAAF11 (dynein axonemal assembly factor 11)
- DNAAF19 (dynein axonemal assembly factor 19)
- DNAAF4 (dynein axonemal assembly factor 4)
- DNAI1 (dynein axonemal intermediate chain 1)
- DSP (desmoplakin)
- DVL1 (dishevelled segment polarity protein 1)
- DVL2 (dishevelled segment polarity protein 2)
- ENG (endoglin)
- ENKUR (enkurin, TRPC channel interacting protein)
- FBXL15 (F-box and leucine rich repeat protein 15)
- FGF8 (fibroblast growth factor 8)
- FOXB1 (forkhead box B1)
- FOXC2 (forkhead box C2)
- FOXH1 (forkhead box H1)
- FOXJ1 (forkhead box J1)
- FZD5 (frizzled class receptor 5)
- GATA4 (GATA binding protein 4)
- GREM1 (gremlin 1, DAN family BMP antagonist)
- HELT (helt bHLH transcription factor)
- HES2 (hes family bHLH transcription factor 2)
- HES3 (hes family bHLH transcription factor 3)
- HES5 (hes family bHLH transcription factor 5)
- HES6 (hes family bHLH transcription factor 6)
- HES7 (hes family bHLH transcription factor 7)
- HEY2 (hes related family bHLH transcription factor with YRPW motif 2)
- HEYL (hes related family bHLH transcription factor with YRPW motif like)
- HOXA3 (homeobox A3)
- HOXA4 (homeobox A4)
- HOXA5 (homeobox A5)
- HOXA6 (homeobox A6)
- HOXA7 (homeobox A7)
- HOXA9 (homeobox A9)
- HOXB3 (homeobox B3)
- HOXB4 (homeobox B4)
- HOXB5 (homeobox B5)
- HOXB6 (homeobox B6)
- HOXB7 (homeobox B7)
- HOXB9 (homeobox B9)
- HOXC4 (homeobox C4)
- HOXC5 (homeobox C5)
- HOXC6 (homeobox C6)
- HOXD3 (homeobox D3)
- HOXD4 (homeobox D4)
- HOXD9 (homeobox D9)
- IHH (Indian hedgehog signaling molecule)
- IRX3 (iroquois homeobox 3)
- ISL1 (ISL LIM homeobox 1)
- KRIT1 (KRIT1 ankyrin repeat containing)
- LEFTY1 (left-right determination factor 1)
- LHX1 (LIM homeobox 1)
- LOC111092907 (teratocarcinoma-derived growth factor 1-like)
- LOC119868745 (oral-facial-digital syndrome 1 protein-like)
- LOC490387
- LOC609557
- LOC609612 (folate receptor alpha)
- MESP1 (mesoderm posterior bHLH transcription factor 1)
- MESP2 (mesoderm posterior bHLH transcription factor 2)
- MMP21 (matrix metallopeptidase 21)
- MTF2 (metal response element binding transcription factor 2)
- NBL1 (NBL1, DAN family BMP antagonist)
- NEK8 (NIMA related kinase 8)
- NEUROG1 (neurogenin 1)
- NKX3-1 (NK3 homeobox 1)
- NOG (noggin)
- NOTCH1 (notch receptor 1)
- NPHP3 (nephrocystin 3)
- NRP2 (neuropilin 2)
- ODAD4 (outer dynein arm docking complex subunit 4)
- OFD1 (OFD1 centriole and centriolar satellite protein)
- OSR1 (odd-skipped related transcription factor 1)
- PAX8 (paired box 8)
- PCSK5 (proprotein convertase subtilisin/kexin type 5)
- PIERCE2 (piercer of microtubule wall 2)
- PKD2 (polycystin 2, transient receptor potential cation channel)
- PLD6 (phospholipase D family member 6)
- PRICKLE1 (prickle planar cell polarity protein 1)
- SEMA3C (semaphorin 3C)
- SEMA3F (semaphorin 3F)
- SFRP1 (secreted frizzled related protein 1)
- SIX2 (SIX homeobox 2)
- SIX3 (SIX homeobox 3)
- SMAD6 (SMAD family member 6)
- SMO (smoothened, frizzled class receptor)
- TAF10 (TATA-box binding protein associated factor 10)
- TASOR (transcription activation suppressor)
- TBX18 (T-box transcription factor 18)
- TBX2 (T-box transcription factor 2)
- TBX20 (T-box transcription factor 20)
- TBXT (T-box transcription factor T)
- TDRD1 (tudor domain containing 1)
- TDRD5 (tudor domain containing 5)
- TDRD6 (tudor domain containing 6)
- TDRD7 (tudor domain containing 7)
- TDRKH (tudor and KH domain containing)
- TGFBR2 (transforming growth factor beta receptor 2)
- TIFAB (TIFA inhibitor)
- TIGD5 (tigger transposable element derived 5)
- TLL2 (tolloid like 2)
- TMEM107 (transmembrane protein 107)
- WNT11 (Wnt family member 11)
- WNT2B (Wnt family member 2B)
- WNT5A (Wnt family member 5A)

GO term: regionalization
The pattern specification process that results in the subdivision of an axis or axes in space to define an area or volume in which specific patterns of cell differentiation will take place or in which cells interpret a specific environment.
Identifier: GO:0003002
Parent terms: is a pattern specification process
Child terms with annotated genes: tripartite regional subdivision (11); ventral midline determination (1); anterior/posterior pattern specification (69); dorsal/ventral pattern formation (18); proximal/distal pattern formation (8); specification of animal organ identity (7); spinal cord patterning (4); neural tube patterning (4); forebrain regionalization (2); telencephalon regionalization (1); segmentation (31); neural plate regionalization (2); left/right pattern formation (42); vertebrate eye-specific patterning (2)
